Langer mesomelic dysplasia
Homo sapiens, Enrichr library Rare Diseases AutoRIF ARCHS4 Predictions

Set type: genes associated with a disease
Resource: https://amp.pharm.mssm.edu/geneshot/

Genes (200):
B4GALNT4, MIDN, COL5A1, EXT1, EVC, OBSL1, NEDD9, CDC42EP1, CREB3L1, SRF, SOX21, NTN4, PLOD1, POFUT2, FBXL7, ERF, PTK7, FKBP10, GPC1, LRP4, CDON, FOXP4, HSPG2, NRBP2, PCDHGC3,
FJX1, CALD1, PRRC2B, FZD2, SCARF2, PLXNB1, DTX4, ARHGAP35, TNRC18, FOXE1, TSHR, INHBB, SH3PXD2B, LTBP2, SLC12A4, NFATC4, ZNF469, HS6ST1, IRS1, MRC2, SPAG9, DVL3, SEPTIN11, RGS12, FSTL1,
NPAS3, PTPN21, ARVCF, SKI, HES1, ZNF219, AHDC1, DDR1, SOX1, NR2F1, PLCG1, DAPK3, SMAD3, SMO, EFS, MN1, MXRA8, GLI3, DCHS1, TGFB1I1, MARCKSL1, BCAR1, NEO1, QKI, PTPRS,
COL1A1, NXN, NLGN2, PRAG1, PXDC1, SALL1, FOXG1, TEAD3, PLXNA3, RRBP1, AMOTL2, MMP15, SOX9, CYTH2, COL11A1, FBN1, LIPG, NAV2, SPARC, ZNF618, LRP5, TSPAN11, MIR9-1HG, LTBP1, C2orf72,
TAGLN, SMOC1, WNT5B, CHST3, ADAMTS2, SERPINH1, PCGF2, GLI2, POU3F3, CDH11, SIX5, CKAP4, FN1, FAM181B, VANGL2, HEG1, ADGRG1, ARHGEF17, MLLT1, EFEMP2, KIRREL1, LLGL1, TIMP2, FABP7, FGFRL1,
IGF2BP2, ISM1, TRAM2, SLC26A7, TTYH3, PXDN, LAMB2, TSPAN18, LRIG1, ID4, SHISA3, SH3BP4, BOC, HMGA2, DENND2B, SORBS3, SDK2, ADAMTS7, NTN1, CRB2, SASH1, HES5, DBN1, COL9A3, PARVA,
SCUBE1, COL4A5, PPP1R13L, SULF1, ATN1, VASN, IGDCC3, COL8A1, ZC3H7B, COL4A6, MYL9, AJUBA, LAMC1, MEGF8, AFAP1, CCN1, TPM1, SELENON, CDH2, RGMA, SHROOM3, COL27A1, GAS1, PLPP3, JUN,
CADM4, FRMD6, PLEKHG2, TTYH1, ZFP36L1, PTCH1, EPHB3, PDLIM7, USP35, FGFBP3, ELN, CCN2, ITGA11, NKD1, MAVS, TEAD1, CHPF, DAG1, NOTCH3, CDH24, ARHGEF40, SOX2, SDC3, VIM, SEMA5B
